Organism: Homo sapiens
Source: Enrichr library HuBMAP ASCT plus B augmented w RNAseq Coexpression
Set type: marker genes of a cell type
Resource: https://hubmapconsortium.github.io/ccf-asct-reporter/

Genes (99):
- AADACL2 (arylacetamide deacetylase like 2)
- ACTA2 (actin alpha 2, smooth muscle)
- ADGRF4 (adhesion G protein-coupled receptor F4)
- ALDH3B2 (aldehyde dehydrogenase 3 family member B2)
- ANO1 (anoctamin 1)
- ANXA8 (annexin A8)
- ANXA8L1 (annexin A8 like 1)
- BNC1 (basonuclin zinc finger protein 1)
- CALML3 (calmodulin like 3)
- CALML5 (calmodulin like 5)
- CAPNS2 (calpain small subunit 2)
- CERS3 (ceramide synthase 3)
- CLCA2 (chloride channel accessory 2)
- COL17A1 (collagen type XVII alpha 1 chain)
- CRCT1 (cysteine rich C-terminal 1)
- CWH43 (cell wall biogenesis 43 C-terminal homolog)
- DSC3 (desmocollin 3)
- DSG1 (desmoglein 1)
- DSG3 (desmoglein 3)
- DUOX1 (dual oxidase 1)
- DUOXA1 (dual oxidase maturation factor 1)
- FAT2 (FAT atypical cadherin 2)
- FGFBP1 (fibroblast growth factor binding protein 1)
- FMO2 (flavin containing dimethylaniline monoxygenase 2)
- FOXN1 (forkhead box N1)
- GJB3 (gap junction protein beta 3)
- GJB4 (gap junction protein beta 4)
- GJB5 (gap junction protein beta 5)
- GPR87 (G protein-coupled receptor 87)
- GSDMC (gasdermin C)
- IGFL1 (IGF like family member 1)
- IRF6 (interferon regulatory factor 6)
- ITGB6 (integrin subunit beta 6)
- IVL (involucrin)
- KLK5 (kallikrein related peptidase 5)
- KPLCE (KPRP N-terminal and LCE C-terminal like protein)
- KPRP (keratinocyte proline rich protein)
- KRT14 (keratin 14)
- KRT15 (keratin 15)
- KRT16 (keratin 16)
- KRT16P3 (keratin 16 pseudogene 3)
- KRT16P4 (keratin 16 pseudogene 4)
- KRT16P6 (keratin 16 pseudogene 6)
- KRT17 (keratin 17)
- KRT31 (keratin 31)
- KRT4 (keratin 4)
- KRT5 (keratin 5)
- KRT6A (keratin 6A)
- KRT6B (keratin 6B)
- KRT6C (keratin 6C)
- KRT78 (keratin 78)
- KRTDAP (keratinocyte differentiation associated protein)
- LAMC2 (laminin subunit gamma 2)
- LCE1B (late cornified envelope 1B)
- LCE1C (late cornified envelope 1C)
- LCE3D (late cornified envelope 3D)
- LCE3E (late cornified envelope 3E)
- LGALS7 (galectin 7)
- LGALS7B (galectin 7B)
- LIPK (lipase family member K)
- LY6D (lymphocyte antigen 6 family member D)
- MMP28 (matrix metallopeptidase 28)
- MXRA5 (matrix remodeling associated 5)
- NECTIN4 (nectin cell adhesion molecule 4)
- PGLYRP3 (peptidoglycan recognition protein 3)
- PGLYRP4 (peptidoglycan recognition protein 4)
- PKP1 (plakophilin 1)
- PLA2R1 (phospholipase A2 receptor 1)
- PNLIPRP3 (pancreatic lipase related protein 3)
- POSTN (periostin)
- RNASE7 (ribonuclease A family member 7)
- RPTN (repetin)
- S100A14 (S100 calcium binding protein A14)
- S100A2 (S100 calcium binding protein A2)
- S100A7 (S100 calcium binding protein A7)
- SAA1 (serum amyloid A1)
- SCEL (sciellin)
- SCNN1B (sodium channel epithelial 1 subunit beta)
- SERPINB12 (serpin family B member 12)
- SERPINB13 (serpin family B member 13)
- SERPINB3 (serpin family B member 3)
- SERPINB4 (serpin family B member 4)
- SERPINB5 (serpin family B member 5)
- SLC10A6 (solute carrier family 10 member 6)
- SPRR1A (small proline rich protein 1A)
- SPRR1B (small proline rich protein 1B)
- SPRR2A (small proline rich protein 2A)
- SPRR2D (small proline rich protein 2D)
- SPRR2E (small proline rich protein 2E)
- SPRR2G (small proline rich protein 2G)
- SPRR4 (small proline rich protein 4)
- SYT8 (synaptotagmin 8)
- TACSTD2 (tumor associated calcium signal transducer 2)
- TNS4 (tensin 4)
- TP53AIP1 (tumor protein p53 regulated apoptosis inducing protein 1)
- TP63 (tumor protein p63)
- TRIM29 (tripartite motif containing 29)
- WFDC5 (WAP four-disulfide core domain 5)
- ZNF750 (zinc finger protein 750)

Gene set: Submucosal Gland Myoepithelium (id:569)
